Gene set: activated TAK1 mediates p38 MAPK activation
Species: Homo sapiens
Database: Harmonizome dataset Reactome Pathways 2014
Link: http://www.reactome.org/PathwayBrowser/#/R-HSA-450302
Set type: pathway

Genes (17):
TAB3 IRAK2 NOD2 TRAF6 IRAK1 MAPKAPK2 MAPK11 NOD1 MAP2K3 MAP3K7 TAB1 TAB2 MAP2K6 MAPK14 RIPK2 MAPKAPK3 IKBKG
